polyamine catabolic process
Homo sapiens, Gene Ontology annotations

The chemical reactions and pathways resulting in the breakdown of polyamines, any organic compound containing two or more amino groups.

Identifier: GO:0006598
Synonyms: polyamine breakdown; polyamine catabolism; polyamine degradation
Parent terms: is a polyamine metabolic process; is a biogenic amine catabolic process
Child terms with annotated genes: putrescine catabolic process (2); spermidine catabolic process (2); spermine catabolic process (2)
Aspect: biological process
Evidence codes: IDA direct assay; IEA electronic annotation

Genes annotated directly (2):
- SMOX (spermine oxidase): involved in, IDA PMID:12477380
- PAOX (polyamine oxidase): involved in, IDA PMID:12477380; IEA

Further genes annotated to more specific terms (2):
DHPS, SAT1
